Organism: Saccharomyces cerevisiae S288C
Source: Saccharomyces Genome Database phenotype annotations

Genes whose perturbation gives this phenotype (2):
- PRS1 (ribose phosphate diphosphokinase subunit PRS1): null, classical genetics PMID:9829955
- PRS3 (ribose phosphate diphosphokinase subunit PRS3): null, classical genetics PMID:9829955

Phenotype: chemical compound accumulation: decreased (purine ribonucleotide)
Parent terms: is a chemical compound accumulation: decreased
